GO term: pseudopodium
Species: Homo sapiens
Database: Gene Ontology annotations
Description: A temporary protrusion or retractile process of a cell, associated with flowing movements of the protoplasm, and serving for locomotion and feeding.
Identifier: GO:0031143
Synonyms: pseudopod; pseudopodial protrusion
Parent terms: is a plasma membrane bounded cell projection
Child terms with annotated genes: pseudopodium membrane (1)
Aspect: cellular component
Evidence codes: IDA direct assay; IEA electronic annotation; ISS sequence or structural similarity; TAS traceable author statement

Genes annotated directly (9):
- ACTN1 (actinin alpha 1): located in, TAS PMID:1629252; IEA
- ACTN2 (actinin alpha 2): located in, TAS PMID:1629252; IEA
- ACTN3 (actinin alpha 3): located in, TAS PMID:1629252; IEA
- ACTN4 (actinin alpha 4): located in, TAS PMID:1629252; IEA
- CAPN2 (calpain 2): located in, IDA PMID:14559243
- F2RL1 (F2R like trypsin receptor 1): located in, ISS; IEA
- MSN (moesin): located in, IDA (part of endothelial cell) PMID:24065547
- RAB25 (RAB25, member RAS oncogene family): located in, IDA PMID:17925226
- VAMP7 (vesicle associated membrane protein 7): located in, IDA PMID:22589474

Genes annotated directly: located in, IEA (8):
MAPK1, PLA2G6, KLHL41, MAPK3, LDB3, MYOZ1, ARRB1, RAF1
